Organism: Caenorhabditis elegans
Source: Alliance of Genome Resources curated wild-type expression

Genes expressed here (13):
- ani-1 (Anillin-like protein 1): (Nematoda Life Stage, in situ reporter) PMID:25843030
- cam-1 (Tyrosine-protein kinase receptor cam-1): (Nematoda Life Stage, RNA in situ) PMID:25373777; (Nematoda Life Stage, in situ reporter) PMID:10476968
- ceh-20 (Homeobox protein ceh-20): (Nematoda Life Stage, in situ reporter) PMID:15750187
- cor-1 (Coronin-like protein cor-1): (Nematoda Life Stage, in situ reporter) PMID:23784779
- egl-46 (Transcription factor egl-46): (Nematoda Life Stage, in situ reporter) PMID:11274062; (Nematoda Life Stage, in situ reporter) PMID:23946438
- lin-32 (Protein lin-32): (Nematoda Life Stage, in situ reporter) PMID:24589937
- mab-5 (Homeobox protein mab-5): (Nematoda Life Stage, in situ reporter) PMID:1346230
- mig-2 (Ras-related C3 botulinum toxin substrate 1;Signal recognition particle protein): (Nematoda Life Stage, in situ reporter) PMID:9298900
- mom-5 (Protein mom-5): (Nematoda Life Stage, RNA in situ) PMID:25373777
- pig-1 (Maternal embryonic leucine zipper kinase): (Nematoda Life Stage, in situ reporter) PMID:16774992
- pry-1 (Axin-like protein pry-1): (Nematoda Life Stage, in situ reporter) PMID:12023307
- toe-2 (Target of ERK kinase mpk-1): (Nematoda Life Stage, in situ reporter) PMID:24961802
- unc-40 (Netrin receptor unc-40): (Nematoda Life Stage, in situ reporter) PMID:8861903

Structure: QL.a
post-embryonic cell of pedigree QL.a
Identifier: WBbt:0007274
Parent terms: is a post-embryonic cell
